Disease: distal arthrogryposis type 3
Species: Xenopus tropicalis
Database: Alliance of Genome Resources disease annotations
Description: A distal arthrogryposis characterized by distal arthrogryposis with short stature and cleft palate that has material basis in heterozygous mutation in the PIEZO2 gene on chromosome 18p11.22-p11.21.
Identifier: DOID:0111607
Synonyms: camptodactyly, cleft palate, and clubfoot; camptodactyly-cleft palate-clubfoot syndrome; DA3; distal arthrogryposis multiplex congenita, type 2a; distal arthrogryposis multiplex congenita, type IIa; Gordon syndrome
Parent terms: is a distal arthrogryposis; is a autosomal dominant disease; is a clubfoot; is a cleft palate; is a Congenital Hand Deformities
Evidence codes: IEA electronic annotation

Associated genes (1):
- piezo2 (piezo-type mechanosensitive ion channel component 2): implicated via orthology, IEA based on PIEZO2 (Hsa)
